GO term: cellular response to iron ion
Species: Macaca mulatta
Database: Gene Ontology annotations
Description: Any process that results in a change in state or activity of a cell (in terms of movement, secretion, enzyme production, gene expression, etc.) as a result of an iron ion stimulus.
Identifier: GO:0071281
Synonyms: cellular response to iron
Parent terms: is a response to iron ion; is a cellular response to metal ion
Aspect: biological process
Evidence codes: IEA electronic annotation

Genes annotated directly: involved in, IEA (6):
B2M TF TFR2 SLC25A39 BMP6 HFE
